GO term: positive regulation of protein neddylation
Species: Gallus gallus
Database: Gene Ontology annotations
Description: Any process that activates or increases the frequency, rate or extent of protein neddylation.
Identifier: GO:2000436
Synonyms: positive regulation of RUB1-protein conjugation
Parent terms: is a positive regulation of protein modification by small protein conjugation or removal; is a regulation of protein neddylation
Regulates: positively regulates protein neddylation
Aspect: biological process
Evidence codes: IBA biological aspect of ancestor; IEA electronic annotation; ISS sequence or structural similarity

Genes annotated directly (4):
- DCUN1D1 (defective in cullin neddylation 1 domain containing 1): involved in, ISS; IBA; IEA
- DCUN1D2 (defective in cullin neddylation 1 domain containing 2): involved in, IBA
- DCUN1D3 (defective in cullin neddylation 1 domain containing 3): involved in, IBA; IEA
- DCUN1D5 (defective in cullin neddylation 1 domain containing 5): involved in, IBA; IEA
